activation of protein kinase A activity (GO:0034199)
Danio rerio, FishEnrichr library GO Biological Process GeneRIF

Set type: genes linked to the term through PubMed papers that mention both

Genes (11):
- ihhb (Indian hedgehog signaling molecule b)
- camk1da (calcium/calmodulin dependent protein kinase IDa)
- prkar1aa (protein kinase, cAMP-dependent, regulatory, type I, alpha (tissue specific extinguisher 1) a)
- ptger3 (prostaglandin E receptor 3 (subtype EP3))
- dzip1 (DAZ interacting zinc finger protein 1)
- gjd2b (gap junction protein delta 2b)
- prrc1 (proline-rich coiled-coil 1)
- cxcr4a (C-X-C motif chemokine receptor 4a)
- shha (sonic hedgehog signaling molecule a)
- tp53 (tumor protein p53)
- cyp2aa9 (cytochrome P450, family 2, subfamily AA, polypeptide 9)
